Extracranial germ cell tumor childhood
Homo sapiens, Enrichr library Rare Diseases GeneRIF Gene Lists

Set type: genes associated with a disease
Resource: https://www.ncbi.nlm.nih.gov/gene/about-generif

Genes (74):
- AGGF1 (angiogenic factor with G-patch and FHA domains 1)
- ALK (ALK receptor tyrosine kinase)
- ARG2 (arginase 2)
- BBC3 (BCL2 binding component 3)
- BIRC5 (baculoviral IAP repeat containing 5)
- BMPR2 (bone morphogenetic protein receptor type 2)
- CADM4 (cell adhesion molecule 4)
- CCND1 (cyclin D1)
- CDK2 (cyclin dependent kinase 2)
- CDK4 (cyclin dependent kinase 4)
- CDK9 (cyclin dependent kinase 9)
- CRX (cone-rod homeobox)
- CTCF (CCCTC-binding factor)
- CTNNB1 (catenin beta 1)
- DLL1 (delta like canonical Notch ligand 1)
- EPAS1 (endothelial PAS domain protein 1)
- ERAP1 (endoplasmic reticulum aminopeptidase 1)
- ERAP2 (endoplasmic reticulum aminopeptidase 2)
- GLI1 (GLI family zinc finger 1)
- GLI2 (GLI family zinc finger 2)
- HDAC1 (histone deacetylase 1)
- HDAC10 (histone deacetylase 10)
- HIF1A (hypoxia inducible factor 1 subunit alpha)
- HLA-A (major histocompatibility complex, class I, A)
- HMOX1 (heme oxygenase 1)
- HPSE (heparanase)
- HSPA5 (heat shock protein family A (Hsp70) member 5)
- IRF1 (interferon regulatory factor 1)
- ITLN1 (intelectin 1)
- KDM1A (lysine demethylase 1A)
- KDM5B (lysine demethylase 5B)
- LIMK2 (LIM domain kinase 2)
- MDK (midkine)
- MDM2 (MDM2 proto-oncogene)
- MIR124-1 (microRNA 124-1)
- MIR1247 (microRNA 1247)
- MIR137 (microRNA 137)
- MIR337 (microRNA 337)
- MIR34A (microRNA 34a)
- MIR542 (microRNA 542)
- MIR558 (microRNA 558)
- MMP14 (matrix metallopeptidase 14)
- MTDH (metadherin)
- MTOR (mechanistic target of rapamycin kinase)
- MYCN (MYCN proto-oncogene, bHLH transcription factor)
- NBAT1 (neuroblastoma associated transcript 1)
- NDRG2 (NDRG family member 2)
- NFKB1 (nuclear factor kappa B subunit 1)
- NGFR (nerve growth factor receptor)
- NTRK1 (neurotrophic receptor tyrosine kinase 1)
- NTRK2 (neurotrophic receptor tyrosine kinase 2)
- PAK4 (p21 (RAC1) activated kinase 4)
- PHOX2B (paired like homeobox 2B)
- POU5F1 (POU class 5 homeobox 1)
- PPARA (peroxisome proliferator activated receptor alpha)
- PRAF2 (PRA1 domain family member 2)
- PROM1 (prominin 1)
- PTK2 (protein tyrosine kinase 2)
- QSOX1 (quiescin sulfhydryl oxidase 1)
- RACK1 (receptor for activated C kinase 1)
- RELA (RELA proto-oncogene, NF-kB subunit)
- SIRT6 (sirtuin 6)
- SMAD4 (SMAD family member 4)
- SMC2 (structural maintenance of chromosomes 2)
- SOX2 (SRY-box transcription factor 2)
- STAT3 (signal transducer and activator of transcription 3)
- TFAP2A (transcription factor AP-2 alpha)
- TFAP4 (transcription factor AP-4)
- TGFB1 (transforming growth factor beta 1)
- TGFBR3L (transforming growth factor beta receptor 3 like)
- TP53 (tumor protein p53)
- URGCP (upregulator of cell proliferation)
- WIF1 (Wnt inhibitory factor 1)
- XCL2 (X-C motif chemokine ligand 2)
